Organism: Homo sapiens
Source: GeneSigDB
Tissue: Stem Cell
Study organism: Human
Platform: Illumina HumanWG 6 V1
Source paper: PMID 18332228, TableS61

Genes (20):
- THBS2 (thrombospondin 2)
- SESN2 (sestrin 2)
- CHAC1 (ChaC glutathione specific gamma-glutamylcyclotransferase 1)
- TNC (tenascin C)
- COL8A1 (collagen type VIII alpha 1 chain)
- TRIB3 (tribbles pseudokinase 3)
- ASNS (asparagine synthetase (glutamine-hydrolyzing))
- MSC (musculin)
- SOBP (sine oculis binding protein homolog)
- HAS2 (hyaluronan synthase 2)
- FST (follistatin)
- INHBA (inhibin subunit beta A)
- ABCA1 (ATP binding cassette subfamily A member 1)
- CAMK2N1 (calcium/calmodulin dependent protein kinase II inhibitor 1)
- PSAT1 (phosphoserine aminotransferase 1)
- DKK1 (dickkopf Wnt signaling pathway inhibitor 1)
- CA12 (carbonic anhydrase 12)
- CRYAB (crystallin alpha B)
- CKB (creatine kinase B)
- PLAU (plasminogen activator, urokinase)

Signature: StemCell_Ng08_20genes
Table S6. Putative Osteogenic markers identified from ANOVA and post hoc analysis  Genes highlighted in bold have MSI<1000. Expression profiles of these genes are shown in Figure 1(D).
